Set: Diffuse cerebral and cerebellar atrophy-intractable seizures-progressive microcephaly syndrome ORPHA:404437
Species: Homo sapiens
Database: Enrichr library Orphanet Augmented 2021
Set type: genes associated with a disease
Resource: http://www.orphadata.org/

Genes (101):
- RPS13 (ribosomal protein S13)
- RPS8 (ribosomal protein S8)
- RPL13A (ribosomal protein L13a)
- RPL27 (ribosomal protein L27)
- NPM3 (nucleophosmin/nucleoplasmin 3)
- RPS17 (ribosomal protein S17)
- RPL4 (ribosomal protein L4)
- FBL (fibrillarin rRNA 2'-O-methyltransferase)
- RPL18 (ribosomal protein L18)
- IMPDH2 (inosine monophosphate dehydrogenase 2)
- EIF3L (eukaryotic translation initiation factor 3 subunit L)
- RPL11 (ribosomal protein L11)
- SEC24C (SEC24 homolog C, COPII component)
- RPL14 (ribosomal protein L14)
- QARS
- RPL7A (ribosomal protein L7a)
- EIF3G (eukaryotic translation initiation factor 3 subunit G)
- DPP3 (dipeptidyl peptidase 3)
- EEF1A1 (eukaryotic translation elongation factor 1 alpha 1)
- RPL27A (ribosomal protein L27a)
- NOB1 (NIN1 (RPN12) binding protein 1 homolog)
- RPL36 (ribosomal protein L36)
- KARS1 (lysyl-tRNA synthetase 1)
- UQCRC1 (ubiquinol-cytochrome c reductase core protein 1)
- RPLP0 (ribosomal protein lateral stalk subunit P0)
- RPS3 (ribosomal protein S3)
- RPS11 (ribosomal protein S11)
- RPS5 (ribosomal protein S5)
- RPSA (ribosomal protein SA)
- EEF1G (eukaryotic translation elongation factor 1 gamma)
- SND1 (staphylococcal nuclease and tudor domain containing 1)
- BTF3 (basic transcription factor 3)
- RPS6 (ribosomal protein S6)
- MCRS1 (microspherule protein 1)
- EEF1B2 (eukaryotic translation elongation factor 1 beta 2)
- SLC26A6 (solute carrier family 26 member 6)
- RPL12 (ribosomal protein L12)
- RPL32 (ribosomal protein L32)
- THOC6 (THO complex subunit 6)
- KIF22 (kinesin family member 22)
- SNRPB (small nuclear ribonucleoprotein polypeptides B and B1)
- RPS10 (ribosomal protein S10)
- PTBP1 (polypyrimidine tract binding protein 1)
- RRP9 (ribosomal RNA processing 9, U3 small nucleolar RNA binding protein)
- STOML2 (stomatin like 2)
- AAMP (angio associated migratory cell protein)
- APEH (acylaminoacyl-peptide hydrolase)
- DDOST (dolichyl-diphosphooligosaccharide--protein glycosyltransferase non-catalytic subunit)
- RPL10 (ribosomal protein L10)
- RPL18A (ribosomal protein L18a)
- RPS18 (ribosomal protein S18)
- AAAS (aladin WD repeat nucleoporin)
- ERGIC3 (ERGIC and golgi 3)
- RFXANK (regulatory factor X associated ankyrin containing protein)
- IPO4 (importin 4)
- RPLP2 (ribosomal protein lateral stalk subunit P2)
- VARS1 (valyl-tRNA synthetase 1)
- HSD17B10 (hydroxysteroid 17-beta dehydrogenase 10)
- AHCY (adenosylhomocysteinase)
- HADHA (hydroxyacyl-CoA dehydrogenase trifunctional multienzyme complex subunit alpha)
- SNRPA (small nuclear ribonucleoprotein polypeptide A)
- NACA (nascent polypeptide associated complex subunit alpha)
- MOGS (mannosyl-oligosaccharide glucosidase)
- TARBP2 (TARBP2 subunit of RISC loading complex)
- NONO (non-POU domain containing octamer binding)
- VPS25 (vacuolar protein sorting 25 homolog)
- RPL10A (ribosomal protein L10a)
- PHB2 (prohibitin 2)
- RNPEP (arginyl aminopeptidase)
- EIF3B (eukaryotic translation initiation factor 3 subunit B)
- GANAB (glucosidase II alpha subunit)
- RPS2 (ribosomal protein S2)
- RPL17 (ribosomal protein L17)
- SARS2 (seryl-tRNA synthetase 2, mitochondrial)
- RPL19 (ribosomal protein L19)
- EIF3D (eukaryotic translation initiation factor 3 subunit D)
- RPL6 (ribosomal protein L6)
- ATP5F1B (ATP synthase F1 subunit beta)
- MRPS2 (mitochondrial ribosomal protein S2)
- PSMB4 (proteasome 20S subunit beta 4)
- NDUFV1 (NADH:ubiquinone oxidoreductase core subunit V1)
- ATP5MC2 (ATP synthase membrane subunit c locus 2)
- IFRD2 (interferon related developmental regulator 2)
- RPL24 (ribosomal protein L24)
- RPS12 (ribosomal protein S12)
- EIF3I (eukaryotic translation initiation factor 3 subunit I)
- EIF3H (eukaryotic translation initiation factor 3 subunit H)
- PES1 (pescadillo ribosomal biogenesis factor 1)
- RPL8 (ribosomal protein L8)
- RPL29 (ribosomal protein L29)
- EEF2 (eukaryotic translation elongation factor 2)
- RPL3 (ribosomal protein L3)
- WDR46 (WD repeat domain 46)
- WDR6 (WD repeat domain 6)
- EIF5A (eukaryotic translation initiation factor 5A)
- SEC13 (SEC13 homolog, nuclear pore and COPII component)
- RACK1 (receptor for activated C kinase 1)
- SHMT2 (serine hydroxymethyltransferase 2)
- TUFM (Tu translation elongation factor, mitochondrial)
- APH1A (aph-1A gamma-secretase subunit)
- SLC25A5 (solute carrier family 25 member 5)
